Term: ICD10:H939
Species: Homo sapiens
Database: DISEASES (Jensen lab), knowledge channel; confidence from 1 to 5

Genes annotated directly (1):
- DIABLO (diablo IAP-binding mitochondrial protein): confidence 4, UniProtKB-KW | confidence 5, MedlinePlus

Genes annotated directly: confidence 5, MedlinePlus | confidence 4, UniProtKB-KW (82):
- ACTG1 (actin gamma 1)
- ADCY1 (adenylate cyclase 1)
- BDP1 (BDP1 general transcription factor IIIB subunit)
- CABP2 (calcium binding protein 2)
- CCDC50 (coiled-coil domain containing 50)
- CDH23 (cadherin related 23)
- CEACAM16 (CEA cell adhesion molecule 16, tectorial membrane component)
- CIB2 (calcium and integrin binding family member 2)
- CLDN14 (claudin 14)
- CLIC5 (CLIC family member 5)
- COCH (cochlin)
- COL11A2 (collagen type XI alpha 2 chain)
- COL4A6 (collagen type IV alpha 6 chain)
- CRYM (crystallin mu)
- DCDC2 (doublecortin domain containing 2)
- DIAPH1 (diaphanous related formin 1)
- ELMOD3 (ELMO domain containing 3)
- EPS8 (EGFR pathway substrate 8, signaling adaptor)
- ESPN (espin)
- ESRRB (estrogen related receptor beta)
- EYA4 (EYA transcriptional coactivator and phosphatase 4)
- GJB2 (gap junction protein beta 2)
- GJB3 (gap junction protein beta 3)
- GJB6 (gap junction protein beta 6)
- GRHL2 (grainyhead like transcription factor 2)
- GRXCR1 (glutaredoxin and cysteine rich domain containing 1)
- GRXCR2 (glutaredoxin and cysteine rich domain containing 2)
- GSDME (gasdermin E)
- HGF (hepatocyte growth factor)
- HOMER2 (homer scaffold protein 2)
- ILDR1 (immunoglobulin like domain containing receptor 1)
- KARS1 (lysyl-tRNA synthetase 1)
- KCNQ4 (potassium voltage-gated channel subfamily Q member 4)
- LHFPL5 (LHFPL tetraspan subfamily member 5)
- LOXHD1 (lipoxygenase homology PLAT domains 1)
- LRTOMT (leucine rich transmembrane and O-methyltransferase domain containing)
- MARVELD2 (MARVEL domain containing 2)
- MET (MET proto-oncogene, receptor tyrosine kinase)
- MSRB3 (methionine sulfoxide reductase B3)
- MT-CO1 (mitochondrially encoded cytochrome c oxidase I)
- MYH14 (myosin heavy chain 14)
- MYH9 (myosin heavy chain 9)
- MYO15A (myosin XVA)
- MYO3A (myosin IIIA)
- MYO6 (myosin VI)
- MYO7A (myosin VIIA)
- NARS2 (asparaginyl-tRNA synthetase 2, mitochondrial)
- OSBPL2 (oxysterol binding protein like 2)
- OTOA (otoancorin)
- OTOF (otoferlin)
- OTOG (otogelin)
- OTOGL (otogelin like)
- P2RX2 (purinergic receptor P2X 2)
- PCDH15 (protocadherin related 15)
- PJVK (pejvakin)
- PNPT1 (polyribonucleotide nucleotidyltransferase 1)
- POU3F4 (POU class 3 homeobox 4)
- POU4F3 (POU class 4 homeobox 3)
- PRPS1 (phosphoribosyl pyrophosphate synthetase 1)
- PTPRQ (protein tyrosine phosphatase receptor type Q)
- RDX (radixin)
- RIPOR2 (RHO family interacting cell polarization regulator 2)
- SERPINB6 (serpin family B member 6)
- SLC17A8 (solute carrier family 17 member 8)
- SLC26A4 (solute carrier family 26 member 4)
- SLC26A5 (solute carrier family 26 member 5)
- SMPX (small muscle protein X-linked)
- STRC (stereocilin)
- SYNE4 (spectrin repeat containing nuclear envelope family member 4)
- TBC1D24 (TBC1 domain family member 24)
- TECTA (tectorin alpha)
- TMC1 (transmembrane channel like 1)
- TMEM132E (transmembrane protein 132E)
- TMIE (transmembrane inner ear)
- TMPRSS3 (transmembrane serine protease 3)
- TNC (tenascin C)
- TPRN (taperin)
- TRIOBP (TRIO and F-actin binding protein)
- TSPEAR (thrombospondin type laminin G domain and EAR repeats)
- USH1C (USH1 protein network component harmonin)
- WFS1 (wolframin ER transmembrane glycoprotein)
- WHRN (whirlin)

Genes annotated directly: confidence 4, UniProtKB-KW (52):
ABCC1, AFG2B, ATOH1, ATP11A, ATP2B2, CD164, CDC14A, CLDN9, CLRN2, COL11A1, DIAPH3, DMXL2, EPHA10, EPS8L2, ESRP1, GAB1, GAS2, GDF6, GPR156, GRAP, GREB1L, KITLG, LMX1A, MAP1B, MCM2,
MINAR2, MPZL2, MYO1F, NLRP3, PDE1C, PDZD7, PI4KB, PKHD1L1, PLS1, PPIP5K2, REST, ROR1, S1PR2, SCD5, SIX1, SLC12A2, SLC44A4, SPNS2, STX4, TBL1Y, THOC1, TMEM43, TMTC4, TRMU, TRRAP,
USP48, WBP2

Genes annotated directly: confidence 5, MedlinePlus (8):
BSND, DSPP, GIPC3, GPSM2, hsa-miR-96-5p, MT-RNR1, MT-TS1, TJP2
